delayed rectifier potassium channel activity
Homo sapiens, Harmonizome dataset GO Molecular Function Annotations 2025

Catalysis of the transmembrane transfer of a potassium ion by a delayed rectifying voltage-gated channel. A delayed rectifying current-voltage relation is one where channel activation kinetics are time-dependent, and activation is slow. (Gene Ontology, GO_0005251)

Link: http://amigo.geneontology.org/amigo/term/GO:0005251
Set type: molecular function
Association: gene-molecular function associations from curated gene annotations
Measurement: association by literature curation

Genes (25):
KCNA1, KCNC4, KCNE2, KCNA3, KCNA6, KCNA7, KCNE3, KCNH2, KCNC3, KCNA4, KCNA2, KCNQ1, KCNE1, KCNS3, KCNC1, KCNH1, KCNE4, KCNC2, KCNE5, KCNB1, KCNB2, KCNH5, KCNH8, KCNA10, KCNA5
